nonhomologous end joining complex
Homo sapiens, miEAA, miRPathDB GO Cellular component mature

microRNAs (2):
hsa-miR-100-5p, hsa-miR-324-3p
